15273739-Table1
Homo sapiens, Harmonizome dataset GeneSigDB Published Gene Signatures

Study: PMID:15273739
Link: http://genesigdb.org/genesigdb/signaturedetail.jsp?signatureId=15273739-Table1
Set type: PubMedID
Association: gene-PubMedID associations by PubMedID of publication reporting gene signature
Measurement: association by data aggregation

Genes (74):
- ACOT7 (acyl-CoA thioesterase 7)
- AGT (angiotensinogen)
- AHCY (adenosylhomocysteinase)
- ALG3 (ALG3 alpha-1,3- mannosyltransferase)
- ANKRD52 (ankyrin repeat domain 52)
- ANXA1 (annexin A1)
- ANXA5 (annexin A5)
- ARHGAP23 (Rho GTPase activating protein 23)
- ARHGDIB (Rho GDP dissociation inhibitor beta)
- ATP1B3 (ATPase Na+/K+ transporting subunit beta 3)
- BIRC5 (baculoviral IAP repeat containing 5)
- CCT2 (chaperonin containing TCP1 subunit 2)
- CD81 (CD81 molecule)
- CDC20 (cell division cycle 20)
- CDC25B (cell division cycle 25B)
- CLDN7 (claudin 7)
- COL1A1 (collagen type I alpha 1 chain)
- COL1A2 (collagen type I alpha 2 chain)
- COL3A1 (collagen type III alpha 1 chain)
- COL4A1 (collagen type IV alpha 1 chain)
- COL4A2 (collagen type IV alpha 2 chain)
- CTSB (cathepsin B)
- DCAF13 (DDB1 and CUL4 associated factor 13)
- DPYSL2 (dihydropyrimidinase like 2)
- EIF4A3 (eukaryotic translation initiation factor 4A3)
- ETV4 (ETS variant transcription factor 4)
- FBL (fibrillarin rRNA 2'-O-methyltransferase)
- FN1 (fibronectin 1)
- GDF15 (growth differentiation factor 15)
- GNAI2 (G protein subunit alpha i2)
- GNPDA1 (glucosamine-6-phosphate deaminase 1)
- GPRC5A (G protein-coupled receptor class C group 5 member A)
- GPX1 (glutathione peroxidase 1)
- GPX4 (glutathione peroxidase 4)
- IFITM1 (interferon induced transmembrane protein 1)
- IFITM2 (interferon induced transmembrane protein 2)
- IGHG3 (immunoglobulin heavy constant gamma 3 (G3m marker))
- IMPDH2 (inosine monophosphate dehydrogenase 2)
- ISG15 (ISG15 ubiquitin like modifier)
- KCNA3 (potassium voltage-gated channel subfamily A member 3)
- KRT7 (keratin 7)
- LAPTM4B (lysosomal protein transmembrane 4 beta)
- LCP1 (lymphocyte cytosolic protein 1)
- LY6E (lymphocyte antigen 6 family member E)
- MMP7 (matrix metallopeptidase 7)
- MSLN (mesothelin)
- MUM1
- MYO5B (myosin VB)
- NAT10 (N-acetyltransferase 10)
- NME1 (NME/NM23 nucleoside diphosphate kinase 1)
- NNMT (nicotinamide N-methyltransferase)
- NOD1 (nucleotide binding oligomerization domain containing 1)
- NOL8 (nucleolar protein 8)
- NPNT (nephronectin)
- NRARP (NOTCH regulated ankyrin repeat protein)
- OLFM4 (olfactomedin 4)
- PARP14 (poly(ADP-ribose) polymerase family member 14)
- PMEPA1 (prostate transmembrane protein, androgen induced 1)
- PON2 (paraoxonase 2)
- PPT1 (palmitoyl-protein thioesterase 1)
- PRC1 (protein regulator of cytokinesis 1)
- PRKDC (protein kinase, DNA-activated, catalytic subunit)
- PRMT1 (protein arginine methyltransferase 1)
- RCN1 (reticulocalbin 1)
- S100A10 (S100 calcium binding protein A10)
- SERPING1 (serpin family G member 1)
- SPARC (secreted protein acidic and cysteine rich)
- TGFBI (transforming growth factor beta induced)
- TGIF2 (TGFB induced factor homeobox 2)
- TIMP1 (TIMP metallopeptidase inhibitor 1)
- TMEM176A (transmembrane protein 176A)
- TPSB2 (tryptase beta 2)
- USP11 (ubiquitin specific peptidase 11)
- ZYX (zyxin)
